# pericarditis

Organism: Rattus norvegicus
Source: Rat Genome Database disease ontology annotations
Evidence codes: ISO sequence orthology

A pericardium disease that is characterized by an inflammation of the pericardium and has symptom chest pain.

Genes annotated directly (2):
- Col5a2 (collagen type V alpha 2 chain): ISO from ClinVar PMID:25741868
- Prg4 (proteoglycan 4): ISO from CTD PMID:10545950; ISO PMID:16429407

Identifier: DOID:1787
Synonyms: pleuropericarditis
Parent terms: is a pericardium disease
